Organism: Danio rerio
Source: FishEnrichr library WikiPathways 2018
Set type: genes taking part in a curated pathway

Genes (20):
- ahcy (adenosylhomocysteinase)
- ahcyl2b (adenosylhomocysteinase like 2b)
- amt (aminomethyltransferase)
- atic (5-aminoimidazole-4-carboxamide ribonucleotide formyltransferase/IMP cyclohydrolase)
- bhmt (betaine--homocysteine S-methyltransferase)
- dhfr (dihydrofolate reductase)
- dnmt1 (DNA methyltransferase 1)
- dnmt3ab (DNA methyltransferase 3 alpha b)
- dnmt3bb.1 (DNA methyltransferase 3 beta, tandem duplicate b.1)
- ftcd (formimidoyltransferase cyclodeaminase)
- mat1a (methionine adenosyltransferase 1A)
- mat2b (methionine adenosyltransferase 2 non-catalytic beta subunit methionine)
- mtfmt (mitochondrial methionyl-tRNA formyltransferase)
- mthfd1b (methylenetetrahydrofolate dehydrogenase (NADP+ dependent) 1b)
- mthfd2 (methylenetetrahydrofolate dehydrogenase (NADP+ dependent) 2, methenyltetrahydrofolate cyclohydrolase)
- mtrr (5-methyltetrahydrofolate-homocysteine methyltransferase reductase)
- shmt1 (serine hydroxymethyltransferase 1 (soluble))
- shmt2 (serine hydroxymethyltransferase 2 (mitochondrial))
- tcn2 (transcobalamin II)
- tyms (thymidylate synthetase)

Gene list: One Carbon Metabolism WP1355
